microRNA: hsa-miR-495-3p
Species: Homo sapiens
Database: DIANA-TarBase v9

Targets supported by HITS-CLIP (206):
ABCA2 ABTB3 ACSL4 ACVR2B ADK AFF3 AFF4 AGO2 AGO3 AHI1 AKAP11 AKAP12 AKTIP AMD1 ANGEL2 AP3M1 APP APPBP2 ASPM ATF2 BHLHE41 BIRC2 BIRC6 BMP2 BRD7
C11orf87 C17orf58 CACNA1B CANX CASC3 CCND2 CCSER2 CDH13 CEBPG CEP85L CERS6 CHM CNBP CNTN1 COPB2 CPEB2 CREBL2 CRIM1 CSE1L CTNND2 DAG1 DARS1 DCPH1 DDX19A DHX15
DHX38 DHX40 DICER1 DNMT3A DPYSL2 DTNA EDIL3 EED EIF4G3 EMD ENDOD1 ENSG00000255330 ENSG00000283515 ENSG00000285991 EPB41L4B ERO1A ETF1 FAM135B FBXO5 FOXC1 FOXK2 GABBR2 GABRA1 GAD2 GEMIN4
GMFB GNAI1 GNAI3 GNL1 GUCY1A1 H1-0 HLF HNRNPAB HNRNPF HNRNPUL2 HTT IDI1 IL17RD KBTBD3 KMT2D LAP3 LRP11 LRRK1 MBNL2 MCTP1 MDH1 MINDY2 MIOS MORF4L1 MSANTD3-TMEFF1
MTCL3 NABP1 NCK2 NECAB1 NEXMIF NTM NUFIP2 NXPE3 PAFAH1B1 PAM PCDHGA1 PCDHGA10 PCDHGA11 PCDHGA12 PCDHGA2 PCDHGA3 PCDHGA4 PCDHGA5 PCDHGA6 PCDHGA7 PCDHGA8 PCDHGA9 PCDHGB1 PCDHGB2 PCDHGB3
PCDHGB4 PCDHGB5 PCDHGB6 PCDHGB7 PCDHGC3 PCDHGC4 PCDHGC5 PDZD8 PHC3 PHF3 PMEPA1 PNISR PNRC1 POGZ PUM2 R3HDM1 RAP2A RASA1 RBFA RBM20 RBM27 RECQL RICTOR RPL5 RSBN1
SAMTOR SEPTIN11 SERPINE2 SH3RF1 SIK2 SLC25A13 SLC2A3 SLC30A7 SLC35F1 SLC38A1 SLC38A2 SLC5A3 SLC9A2 SLITRK4 SLK SMARCA5 SPOCK1 SPOPL SRGAP1 SRSF10 SRSF5 ST8SIA2 STK26 STRN SYK
TAFA2 TEAD2 TENM1 TEX2 TM9SF4 TMEFF1 TMEM185B TRIM23 TRIM33 UAP1 UBAP1 UBP1 UBQLN1 UBR3 ULK2 UQCRC2 USO1 USP24 VLDLR VMP1 VPS11 VPS13D WDR44 YTHDC2 ZBTB37
ZFAND5 ZNF24 ZNF462 ZNF503 ZNF652 ZNF8

Targets supported by Luciferase Reporter Assay (5):
STAT3, SOX9, BMI1, EDN1, CDH1

Targets supported by Luciferase Reporter Assay, Microarrays, qPCR (1):
- F11R (F11 receptor)

Targets supported by Luciferase Reporter Assay, Western Blot (1):
- MTA3 (metastasis associated 1 family member 3)

Targets supported by PAR-CLIP (12):
- CD164 (CD164 molecule)
- TRIM28 (tripartite motif containing 28)
- INHBA (inhibin subunit beta A)
- YWHAE (tyrosine 3-monooxygenase/tryptophan 5-monooxygenase activation protein epsilon)
- BRD2 (bromodomain containing 2)
- KDM5C (lysine demethylase 5C)
- NAB2 (NGFI-A binding protein 2)
- ZBTB18 (zinc finger and BTB domain containing 18)
- MEX3B (mex-3 RNA binding family member B)
- U2AF2 (U2 small nuclear RNA auxiliary factor 2)
- SSR1 (signal sequence receptor subunit 1)
- H2BC11 (H2B clustered histone 11)

Targets supported by Western Blot (2):
- CCNA1 (cyclin A1)
- CCND1 (cyclin D1)
